Organism: Mus musculus (genes given as human orthologs)
Source: ChEA3, literature ChIP-seq library
Content: genes bound by the factor in one published ChIP-seq study

Putative targets (651):
A2M, ABCB6, ABCC5, ABCD4, ABCG1, ABCG2, ABHD11, ACKR3, ACOT1, ACP6, ADAM19, ADCY4, ADIPOR1, ADIPOR2, ADPGK, AFF4, AGTRAP, AMOTL2, ANKMY2, ANKRD10, ANKRD37, ANKRD52, ANKRD6, ANP32A, ANXA11,
AOX1, AP2M1, APOA2, APOBEC1, APOC1, ARC, ARHGAP12, ARHGAP28, ARHGAP45, ARL2, ARL6IP5, ARMCX1, ARNT, ARSA, ASXL1, ATF7IP, ATP1B1, ATP5IF1, B4GALT6, BAIAP2, BBS5, BLVRA, BMF, BMP4, BRCA1,
BRF1, BRWD1, BSDC1, BTF3L4, BTN2A2, CABLES2, CACNA2D1, CACYBP, CALB2, CALCOCO2, CAMK1G, CAMK2N1, CASP3, CASQ2, CBX1, CBX3, CBX7, CCDC28A, CCDC38, CCDC60, CCKAR, CCL1, CCN1, CCN2, CCR6,
CD24, CD38, CDCA3, CDH24, CDK5R2, CDK5RAP1, CDKN1B, CDX1, CDX4, CENPL, CERKL, CFAP100, CFC1, CHD9, CHML, CITED2, CKAP2L, CKB, CLDN6, CLPB, CMKLR2, CMTM1, CNOT10, COBL, COL4A2,
COPS4, COQ5, CPNE2, CPT1A, CRIP2, CRIPTO, CRISPLD2, CSRP1, CST3, CTNNB1, CXCL12, CYP39A1, DAB1, DALRD3, DARS2, DBF4, DCUN1D3, DDAH1, DDX56, DENND2C, DIDO1, DKK1, DKK3, DLL1, DLL4,
DMTF1, DNAI7, DNAJB1, DNAJC8, DPF3, DPPA3, DPYS, DPYSL4, DST, DUS1L, DUSP1, DYNLL1, DYRK3, EBF3, ECHDC2, EDN1, EDN2, EEF2K, EHD1, EIF1, ELMO1, EMC8, ENAH, ENC1, ENO1,
ENPP3, EPC2, EPHA4, EPHB3, EPHX2, EPHX3, ESRP1, ETAA1, ETFRF1, ETV1, ETV4, ETV5, EVX1, EYA1, FABP1, FASN, FBXL19, FBXO15, FBXO27, FEM1A, FEM1C, FGF4, FGFR2, FLCN, FLRT3,
FN1, FOS, FOXB1, FOXD3, FOXRED2, FRS2, FUBP3, FUNDC1, GAD2, GADD45G, GALR2, GATD1, GBX2, GDF3, GFRA1, GGA2, GJA1, GJB3, GNA13, GNA14, GPA33, GPC4, GPR19, GPRC5A, GRAP2,
GRSF1, GSC, GSTA4, GTF2I, H1-5, H2AC25, H2AX, H2BC26, H3-3B, H3C11, HCK, HDAC4, HESX1, HEXB, HEXIM2, HHIP, HIP1R, HIRA, HK3, HMGCR, HMMR, HNRNPA2B1, HNRNPDL, HNRNPL, HNRNPU,
HOXB1, HOXB13, HS3ST3B1, HS6ST1, HS6ST2, HSDL2, HSP90AB1, ID1, IDUA, IFITM1, IFITM2, IGFBP2, IL10, IL17RD, IL6ST, IMPACT, INSM1, IP6K1, IRAK3, ISLR2, ITGA1, ITGB3BP, ITPK1, IVD, JAG1,
JAK3, JARID2, JUP, KAT7, KCNN2, KIF18A, KIFC3, KIT, KLF2, KLF9, KLHL2, KLHL21, KLHL5, KYAT1, KYAT3, LAMA1, LAPTM4A, LDHB, LEFTY1, LEFTY2, LIPH, LMBRD2, LMO4, LNPEP, LPAR6,
LPP, LRIG3, LRPAP1, LRRC15, LRRC2, LRRC34, LRRC40, LRRN2, LRRTM3, LY6E, LY6G6C, LY75, LYRM1, MACO1, MACROH2A2, MAGEH1, MAPK4, MAX, MBTPS2, MCL1, MCTS1, MESD, METTL15, MIX23, MLLT10,
MLLT11, MLLT6, MMACHC, MME, MNT, MOB4, MOBP, MPZL1, MRAS, MRPL37, MRPL40, MRPS23, MSC, MSH6, MSLN, MSX2, MTF2, MTMR12, MTSS1, MTUS1, MUC1, MYBL2, MYBPH, MYCN, MZF1,
NANOG, NBR1, NCK2, NDC1, NDUFB3, NEFL, NEUROG1, NFATC3, NFE2L2, NFKBIA, NHLH1, NID2, NIF3L1, NINJ1, NKIRAS2, NKX2-2, NODAL, NOLC1, NOTCH1, NOTCH4, NQO1, NR0B1, NRARP, NRP2, NRSN1,
NT5C2, NTN1, NTRK2, NUFIP2, NUMA1, NUMBL, NUP35, NXPH3, OGT, OLFML2A, OLIG2, OLIG3, ONECUT1, OSR2, OTOP1, OTUD7B, OTX2, PAQR8, PARP6, PAX6, PAX7, PAX9, PBK, PBXIP1, PCCB,
PCDH8, PCDHGA1, PCDHGA10, PCDHGB7, PCYOX1L, PDCL3, PDE6A, PDE8A, PDGFA, PDGFC, PDIA5, PDLIM1, PDPK1, PDPN, PDZD7, PEF1, PER2, PGAP6, PHACTR1, PHC1, PHOSPHO2, PHTF2, PIN4, PIP5K1B, PIPOX,
PKIA, PKN2, PLA2G15, PLEKHA1, PLEKHA7, PLIN3, PLLP, PLPP3, PLSCR1, PLXDC1, PMPCB, PNRC2, PORCN, POU5F1, PPHLN1, PPIL2, PPIL3, PPM1B, PPP1R15B, PRCC, PRIM2, PRIMPOL, PRMT8, PRPS1, PRR11,
PSEN2, PSMB3, PTCH1, PTF1A, PTGES2, PTGFRN, PTMA, RAB20, RAB34, RAB4B, RAF1, RARG, RAX, RBBP5, RBBP7, RBM14, RBM4B, RCAN1, RCN1, RDX, REEP3, REST, RFX4, RGS16, RGS20,
RHBDD2, RHOA, RHOB, RHOF, RIC8B, RIF1, RIPK3, RLIM, RMND5B, RNASE4, RND2, RNF10, RNF182, RNF25, ROR1, RPL23A, RPL31, RPL37A, RPP40, RPRM, RPS10, RTN3, RYBP, SALL4, SAMM50,
SCARB2, SCGB3A1, SCRT1, SDCCAG8, SDHB, SEMA4G, SEMA6C, SERINC5, SERTAD2, SESN2, SESN3, SEZ6, SFRP1, SFTPD, SFXN1, SHF, SHKBP1, SHROOM3, SIRPA, SIX2, SLC13A2, SLC15A1, SLC16A6, SLC20A1, SLC25A1,
SLC25A27, SLC25A36, SLC25A40, SLC25A51, SLC26A2, SLC26A9, SLC27A2, SLC38A2, SLC39A14, SLC3A2, SLC68A1, SLC6A1, SLC6A15, SLC7A3, SLC9A2, SLCO5A1, SLIT2, SMAD6, SMARCAL1, SMG7, SMS, SNX10, SOCS3, SOCS7, SORBS1,
SOX13, SOX2, SP3, SPARC, SPARCL1, SPATS1, SPIC, SPP1, SPRED1, SPRED2, SPRY2, SPRY4, SRC, SRMS, SRSF7, ST8SIA1, STAG1, STAT5A, STK36, STK38, STK40, STMN1, STMN2, SULF1, SULF2,
SUSD2, SYPL2, TACC2, TAF15, TAGLN3, TBC1D13, TBC1D9, TBL1XR1, TBX20, TBX3, TBXAS1, TBXT, TCEA1, TCEA3, TCF7, TCL1A, TECTA, TENM4, TEX264, TFPI, THAP2, THBS2, THOC6, TIAL1, TIAM1,
TJP2, TLNRD1, TLR3, TM7SF2, TMBIM4, TMED4, TMEFF1, TMEM131, TMEM177, TMEM40, TMEM60, TMOD3, TNFRSF12A, TNPO1, TOMM40L, TPD52, TPM4, TRIB3, TRIM25, TRIM34, TRIM36, TRIM8, TSPAN15, TSPAN9, TSSK3,
TUBB2B, TUBB3, TWSG1, TXNDC12, UBA3, UBB, UBL3, UCK2, UFM1, UGDH, UHRF2, UNC13A, UNK, UPP1, USP48, USP5, VANGL2, VAT1, VAV2, VDAC1, VEGFC, VIM, VPS51, VPS72, WASF3,
WASHC3, WNT8A, WRAP53, WSB1, XPO1, XRN2, YTHDF1, YWHAG, ZBTB40, ZC3HAV1, ZCCHC18, ZCRB1, ZDHHC14, ZFC3H1, ZFP36L1, ZFP57, ZFP64, ZIC2, ZIC5, ZNF148, ZNF280C, ZSCAN2, ZSWIM1, ZSWIM4, ZW10,
ZWINT

Experiment (factor, PMID, method, cell type, species): SOX2 18358816 CHIPCHIP MESC MOUSE
